Organism: Macaca mulatta
Source: Gene Ontology annotations
Aspect: biological process
Evidence codes: IEA electronic annotation

Genes annotated directly: involved in, IEA (4):
- AFG1L (AFG1 like ATPase)
- AFG3L2 (AFG3 like matrix AAA peptidase subunit 2)
- OXA1L (OXA1L mitochondrial inner membrane protein)
- TMEM126A (transmembrane protein 126A)

GO term: mitochondrial protein quality control
The chemical reactions and pathways resulting in the breakdown of misfolded proteins in the mitochondrion, which are targeted for degradation.
Identifier: GO:0141164
Parent terms: is a protein quality control for misfolded or incompletely synthesized proteins
